# skin squamous cell carcinoma

Organism: Xenopus tropicalis
Source: Alliance of Genome Resources disease annotations
Evidence codes: IEA electronic annotation

A skin carcinoma that has material basis in squamous cells.

Associated genes (4):
- ddx5 (DEAD-box helicase 5): marker via orthology, IEA based on DDX5 (Hsa)
- fyn (FYN proto-oncogene, Src family tyrosine kinase): implicated via orthology, IEA based on Fyn (Mmu)
- knstrn (kinetochore localized astrin (SPAG5) binding protein): implicated via orthology, IEA based on KNSTRN (Hsa)
- ctcf (CCCTC-binding factor): implicated via orthology, IEA based on CTCF (Hsa)

Further genes annotated to more specific terms (6):
- LOC100486737 (NACHT, LRR and PYD domains-containing protein 4)
- LOC100491706 (NACHT, LRR and PYD domains-containing protein 14)
- LOC100493406 (NACHT, LRR and PYD domains-containing protein 12)
- LOC108644478 (NACHT, LRR and PYD domains-containing protein 14)
- tgfbr1 (transforming growth factor beta receptor I)
- nlrp12 (NACHT, LRR and PYD domains-containing protein 12)

Identifier: DOID:3151
Synonyms: cutaneous squamous cell carcinoma; epidermoid skin carcinoma; spinous cell carcinoma; squamous cell carcinoma of skin
Parent terms: is a squamous cell carcinoma; is a skin carcinoma
Child terms with annotated genes: keratoacanthoma (6)
